Relations of Homo sapiens ADAM19 in curated interaction databases, through Pathway Commons

ADAM19 interacts with A2M (HPRD) [PMID 11162584]; ABI2 (BIND/IntAct/BioGRID) [PMID 12463424]; ACTA1 (BioGRID) [PMID 33961781]; ACTA2 (BioGRID) [PMID 33961781]; BTNL2 (BioGRID) [PMID 33961781]; CFC1 (BioGRID) [PMID 33961781]; COPB1 (BIND/BioGRID/HPRD) [PMID 12463424]; DNAJB9 (BioGRID) [PMID 33961781]; DYRK1A (IntAct) [PMID 35914814]; ECEL1 (BioGRID) [PMID 33961781]; ELSPBP1 (BioGRID) [PMID 33961781]; EPS8L1 (IntAct) [PMID 25825872]; ESF1 (BIND/IntAct) [PMID 12463424]; FIBIN (BioGRID) [PMID 33961781]; FNBP1L (IntAct) [PMID 25825872]; FURIN (HPRD) [PMID 12006600]; GKN2 (BioGRID) [PMID 33961781]; HCK (IntAct) [PMID 25825872]; HSPA14 (BioGRID) [PMID 33961781]; ITFG2 (BioGRID) [PMID 33961781]; KLK15 (BioGRID) [PMID 33961781]; KPTN (BioGRID) [PMID 33961781]; LY86 (BioGRID) [PMID 33961781]; LYN (IntAct) [PMID 25825872]; MFAP4 (BioGRID) [PMID 33961781].
ADAM19 interacts with NCF1 (IntAct) [PMID 25825872]; NCK1 (IntAct) [PMID 25825872]; NCR3 (BioGRID) [PMID 33961781]; NPHP1 (IntAct) [PMID 25825872]; NRBP1 (BioGRID) [PMID 33961781]; NRG1 (HPRD) [PMID 11116142]; PIK3R1 (IntAct) [PMID 25825872]; RAB11A (BioGRID) [PMID 37232246]; RAB25 (BioGRID) [PMID 37232246]; SDF2L1 (BioGRID) [PMID 33961781]; SFTPC (BioGRID) [PMID 33961781]; SH3GL2 (BioGRID) [PMID 10531379]; SH3PXD2A (IntAct/BioGRID) [PMID 25825872, 33961781]; SNX33 (IntAct) [PMID 25825872]; SNX9 (IntAct) [PMID 25825872]; SRC (IntAct) [PMID 25825872]; TEC (IntAct) [PMID 25825872]; THUMPD3 (BioGRID) [PMID 33961781]; TMEM106A (BioGRID) [PMID 33961781]; TMEM255B (BioGRID) [PMID 33961781]; TNFSF11 (HPRD) [PMID 12682046]; TSC22D1 (BioGRID) [PMID 33961781]; TSC22D2 (BioGRID) [PMID 33961781]; TSC22D3 (BioGRID) [PMID 33961781]; TSPOAP1 (IntAct) [PMID 25825872].
ADAM19 interacts with TUBB7P (BioGRID) [PMID 33961781]; UBC (BIND/IntAct) [PMID 12463424].